Organism: Rattus norvegicus
Source: miEAA, GO Annotations indirect mature

microRNAs (1):
- rno-miR-9a-5p

microRNA set: positive regulation of circadian sleep/wake cycle, non-REM sleep (GO:0046010)
